bowed forearm bones
Homo sapiens, Harmonizome dataset HPO Gene-Disease Associations

A bending or abnormal curvature affecting either the radius, the ulna, or both. (Human Phenotype Ontology, HP_0003956)

Link: http://compbio.charite.de/hpoweb/showterm?id=HP:0003956
Set type: phenotype
Association: gene-phenotype associations by mapping disease genes to disease phenotypes
Measurement: association by data aggregation

Genes (18):
WNT7A GDF5 MMP13 SCARF2 HOXA11 POR FLNB COL11A1 RECQL4 NPR2 SHOX B3GALT6 PCNT CHST3 B2M FLNA P3H1 FGFR2
